# tRNA transport

Organism: Mus musculus
Source: Gene Ontology annotations
Aspect: biological process
Evidence codes: IEA electronic annotation; ISO sequence orthology; ISS sequence or structural similarity

The directed movement of tRNA, transfer ribonucleic acid, into, out of or within a cell, or between cells, by means of some agent such as a transporter or pore.

Genes annotated directly (1):
- Ybx1 (Y box protein 1): involved in, ISS; IEA; ISO

Further genes annotated to more specific terms (4):
Xpot, Tomm20l, Ssb, Tomm20

Identifier: GO:0051031
Parent terms: is a RNA transport
Child terms with annotated genes: tRNA export from nucleus (2); tRNA import into mitochondrion (2)
